Compounds and their targets, Probes & Drugs
Organism: Homo sapiens
Each line gives the genes, then the name.

KDM4E (biochemical pActivity 4.75) -> WAY-343592
KDM4E (biochemical pActivity 4.75); FBA (biochemical pActivity 4.75) -> WAY-352056
KDM4E (biochemical pActivity 4.75); HPGD (biochemical pActivity 4.65) -> WAY-386776
KDM4E (biochemical pActivity 4.75); TGR (biochemical pActivity 4.35) -> PD233966
KDM4E (biochemical pActivity 4.8) -> L-Abrine
KDM4E (biochemical pActivity 4.8); HPGD (biochemical pActivity 5.4); ALDH1A1 (biochemical pActivity 5.1) -> PD226613
KDM4E (biochemical pActivity 4.85); ATM (biochemical pActivity 4.4) -> PD231572
KDM4E (biochemical pActivity 4.85); MAPT (biochemical pActivity 4.55); GAA (biochemical pActivity 4.8) -> WAY-616537
KDM4E (biochemical pActivity 4.85); RORC (biochemical pActivity 6.75) -> PD233561
KDM4E (biochemical pActivity 4.88); POLB (biochemical pActivity 5.0); TDP1 (biochemical pActivity 4.35) -> AMINOSALICYLATE SODIUM
KDM4E (biochemical pActivity 4.9) -> NSC33173
KDM4E (biochemical pActivity 4.9); RORC (biochemical pActivity 5.5); FFP (biochemical pActivity 4.45) -> PD218653
KDM4E (biochemical pActivity 4.9); TSHR (biochemical pActivity 4.4); TGR (biochemical pActivity 4.45) -> ARSANILIC ACID
KDM4E (biochemical pActivity 4.95); APOBEC3A (biochemical pActivity 5.67); APOBEC3G (biochemical pActivity 5.74) -> PD226196
KDM4E (biochemical pActivity 4.95); LEF (biochemical pActivity 4.9) -> ACETYLDIMETHYLPIPERAZINIUM IODIDE
KDM4E (biochemical pActivity 5.0); LMNA (biochemical pActivity 8.05) -> AMOXICILLIN
KDM4E (biochemical pActivity 5.0); RORC (biochemical pActivity 4.45); ALDH1A1 (biochemical pActivity 4.7) -> PD233127
KDM4E (biochemical pActivity 5.05); ALDH1A1 (biochemical pActivity 4.4) -> C8 Ceramine (d18:1/8:0)
KDM4E (biochemical pActivity 5.05); HTT (biochemical pActivity 4.45) -> WAY-345922
KDM4E (biochemical pActivity 5.05); MAPT (biochemical pActivity 4.62) -> NATAMYCIN
KDM4E (biochemical pActivity 5.15); ALDH1A1 (biochemical pActivity 4.55); SFN (stabiliser; covalent) -> PD195050
KDM4E (biochemical pActivity 5.2) -> PD226774
KDM4E (biochemical pActivity 5.2); MAPK1 (biochemical pActivity 4.35) -> PD229105
KDM4E (biochemical pActivity 5.3); ALDH1A1 (biochemical pActivity 4.55); HPGD (biochemical pActivity 4.7) -> WAY-278038
KDM4E (biochemical pActivity 5.35); ALDH1A1 (biochemical pActivity 4.6) -> WAY-325319
KDM4E (biochemical pActivity 5.35); HSD17B10 (biochemical pActivity 4.7) -> PD232547
KDM4E (biochemical pActivity 5.45); AKR1B1 (biochemical pActivity 5.22) -> PD178072
KDM4E (biochemical pActivity 5.45); ALDH1A1 (biochemical pActivity 6.1) -> PD230113
KDM4E (biochemical pActivity 5.45); HSD17B10 (biochemical pActivity 4.6) -> PD232058
KDM4E (biochemical pActivity 5.5) -> PD228440
KDM4E (biochemical pActivity 5.5); GAA (biochemical pActivity 4.6); HPGD (biochemical pActivity 4.5) -> PD225669
KDM4E (biochemical pActivity 5.5); MAPK1 (biochemical pActivity 5.4); ALDH1A1 (biochemical pActivity 5.0) -> PD228005
KDM4E (biochemical pActivity 5.55); ALDH1A1 (biochemical pActivity 4.35); MAPT (biochemical pActivity 4.55) -> PD230375
KDM4E (biochemical pActivity 5.55); HPGD (biochemical pActivity 4.5) -> PD233799
KDM4E (biochemical pActivity 5.55); RORC (biochemical pActivity 4.9) -> PD232760
KDM4E (biochemical pActivity 5.6) -> PD228235
KDM4E (biochemical pActivity 5.8) -> artisone acetate
KDM4E (biochemical pActivity 5.85) -> HYDROXYLAMMONIUM CHLORIDE
KDM4E (biochemical pActivity 6.05); MAPT (biochemical pActivity 4.65) -> WAY-270824
KDM4E (biochemical pActivity 6.05); SLC11A2 (cellular pActivity 6.28) -> KDM4-IN-3
